Organism: Homo sapiens
Source: Enrichr library Jensen TISSUES (part 3 of 5)
Set type: genes or proteins expressed in a tissue or cell type
Resource: http://tissues.jensenlab.org/

Genes, continued:
ZBTB14 NAIF1 LIMK2 FBXL20 NDUFAF8 TTLL13 PDIK1L RAB20 ZNF770 DPEP2 CSNK1G3 SKI C1orf116 UQCR11 CR1L GJA1 DNM1L AXL SNAP23 LRRIQ4 PDAP1 TAB1 BRD4 TMEM232 DEGS1
NCAM2 XKR8 ESD ANKRD35 NICOL1 CCDC34 SSBP1 NR3C1 ZSCAN30 SERTAD1 GAPVD1 DRAXIN CTSH CYP4Z1 ZSCAN21 PAEP PHACTR1 ZMIZ2 ZNF33B CYB561 JOSD2 NSMCE1 ARMH1 CRNN SYNM
DMRTC2 GADD45A SLC33A2 ACBD4 ADAP2 G6PC1 FOXL2 WDR89 XYLT1 DNAH1 SPTBN4 CCS LYSMD4 RTN3 NME3 PARP1 CTSB AADACL4 BMP2 GASK1B RPL36AL ADHFE1 EMC6 KGD4 DOCK9
C11ORF48 NAGLU APOL1 KIAA0753 CFAP45 H1-0 TCEANC DEFB114 ZBTB43 ASPSCR1 PTPN21 BSN LDHD MAPKBP1 ZNF136 SPR H3C13 SYCP3 SCNN1D ZNF648 YS045 INO80D ZNF320 TRIM72 OSMR
DHRS2 ABCA9 LYVE1 XAGE5 ACSL1 LPGAT1 LSM14B PDZD2 AQP2 ALX3 CDK5RAP2 Q9H3C3 PGLYRP3 KATNA1 FAM217A VPS26C GPR55 RPS6KA5 NDUFS8 TMT1B BRWD1 PROCR NECAP1 EPM2AIP1 CDYL2
PCYOX1L RBFOX1 SIGLEC10 COQ6 MAPRE3 UTP14A TTLL12 SLC25A53 TBX21 RAB9B PAX9 PIPOX COASY RPS6 CCDC66 C2orf78 C1QTNF9 LPAR1 SLC38A1 UPK3BL2 PYCARD DPY30 SLC27A6 HBE1 SRI
FAM222B BAG2 C4orf17 SH2D6 POPDC1 C11orf58 ANKRD55 KDELR2 CYP2S1 LRP5L GBF1 HPD RCAN1 PATE2 LOX ZIC4 CPLANE2 PLA2G4E FAM78A PLB1 ABR SPATA12 CHRM3 HORMAD2 C11orf65
PUS3 SLC17A4 MYEOV SMPD3 RFX5 OR7C1 INPPL1 EXOC5 ALDH5A1 CYP51A1 TMEM88 CST8 DLEU1 GGH PRRG3 MIGA2 EML2 CNOT6L ULK1 ABT1 GOPC MS4A6E SAG PPOX ABL1
SLC35E2A PCDH11Y SHISA4 ZNF416 CPQ VCX2 WDFY3 MORC2 ANAPC13 DGKQ MORC3 RNF19A PLCL1 EVI5 HTR7 UBD TSPEAR PMCH INVS RYK MAP3K11 ANGPTL5 ZNF75A BCAT2 CD164L2
GDF9 NETO1 YP021 PPP1R35 RNF31 P2RY11 FSTL1 RPL22L1 F12 RASGRF2 RAB21 TECPR1 DPYSL2 LOC100128374 URGCP ENTPD2 SARAF NPFFR1 ZNF560 MRPL21 NLRX1 BCLAF3 SLC35F4 COX19 MAPKAP1
TFAP2C SPAM1 STOML1 LBX1 DOK3 DDX19B FARSA SLC22A16 TAMALIN CDHR1 LILRA4 GPR149 SPEG UQCC4 DDX3Y HERC6 CD44 ATP6V0B ETFA CD248 ALKBH8 PRDX2 DOK7 MYO1D RHNO1
ZNF446 PIGZ CMPK1 CRKL CD28 SPAG5 PEBP4 GSTT2B RARS1 AP2M1 EGF MRPS6 TRA2B IPMK CERT1 FAM169BP SLC25A45 FOXH1 HAVCR2 DIRAS2 ATPAF2 NELL1 DDA1 PIP4K2A GATD3
ZNF680 RRM1 BUD13 PIKFYVE TLE2 TSPAN32 KLC2 METTL3 PPP1R9A GET1 JDP2 SPINK2 AREL1 PPT2 NHS LIMA1 ZNF613 DYNAP RAD23A SSNA1 CSF3 ZNF81 EFTUD2 IL36A HSD17B13
PKD1 GATAD2A E2F3 CSTF2T AS3MT NF2 ANKRD2 BEX5 HNF1A LIN28A ACAD10 KAT7 SQLE APBB2 IWS1 NR1D2 MAFG XAGE1B SPACA5 UBA6 POTEB OSBPL11 NUP155 ANKRD46 CYP39A1
CMTM4 EXOC3L2 LINC02875 POLR2H BCL9 EEF2KMT HIGD1B SUGCT ZNF528 TOB1 CYP1A1 HK1 MOV10 TRIB1 INTS10 OR2V2 ATP10D LGALS1 TMEM114 GPATCH1 NID1 GGTLC1 KLF13 CLCN3 COL5A3
PDCD1 GNB1 ARL3 PINK1 CTH PLEKHG3 GABRP UBE2D1 LLPH TNRC6A NTNG1 THAP7 KRT73 BGLAP PKNOX1 SYT12 UCHL1 CAPZA3 CAP2 RHBDL3 PKHD1 RDH14 KBTBD3 RGS11 CD36
TNFRSF18 KLHL32 POLR2E TRMT13 ZFP30 KIF27 NOMO3 UBE2E1 STAP1 KNTC1 ALG9 HIC1 GOLGA6L9 TSEN54 GSTA4 SLC4A8 OSGEPL1 CT47A7 G0S2 NR2F6 DDB1 IL1R1 ABHD10 ZNF556 SMAD1
C14orf119 ZZEF1 C16orf96 RPL9 RAP1GAP2 MAGEA8 INSIG1 CHRDL1 RPP14 GPKOW TRIM33 FAM209A TBC1D13 WNT5B KHNYN TC2N KCND2 WDR72 CFC1B CXXC1 LIPT1 CHP2 CST11 ANAPC4 GLIS1
CARD11 TIA1 PPP1R1B CFAP57 FAM53B TAF6L C2orf80 RAP2B SUFU SBK1 GAGE12B PTGIS MYG1 SLC6A13 PPP1R3A FRMPD2 MRTO4 GPR173 CCL5 MALT1 GPCPD1 CA4 ZNF428 EIF2S3 COQ2
LHFPL2 ATP2A3 LRATD2 CD3E APOOL VSTM1 SUV39H2 BCL2L12 MDH1B LGR5 ATP6V0A1 EIF2B4 JAKMIP1 ASB10 SERPINA10 CDK2 DPYSL3 TSPAN33 BPIFB6 MS4A18 OR8D1 MOCOS ZNF341 ASB14 PIGA
NKG7 KCNQ4 FGF19 GAL3ST3 EIF2B2 INO80B ARHGAP12 EVC NCBP2L ASGR1 NAA80 LRRC8A GK5 PLAAT3 CENPB SPRY4 PRRC2A TAF6 WDR53 BBS10 ABCC8 C3orf36 BCL2L15 TEKT1 XAB2
APTX KCNMB3 PADI4 FOLH1 CYP2A13 MEGF8 TNNT3 TMEM128 C3AR1 CCIN RSPH1 CD53 USP43 PHETA1 GTF2H3 KLHL12 TSPAN1 CPA4 EXOSC2 MRPS15 YKT6 VIPR1 ZNF157 NDUFA9 MPPED2
DEFB121 AURKC UBE2O CA5B MCHR2 CLIC5 CDH17 NEK9 POLR1E DYNLT3 APOC1 CA3 ADSS1 DCPS CBR4 ATG12 ARL6IP1 TSPAN3 FAM110B REL ADGRE5 GALNT6 ATG2B RAB34 TTC24
CFAP298 IER3IP1 STAMBPL1 DONSON LENG1 TMEM266 MCM3 KCNJ14 DDX28 C1orf122 CUEDC2 FABP12 IFRD2 RNF148 GGCX BMP8A RPS24 LIPK PNRC1 GYPC RUFY3 RASA4 NALF2 PIP5K1C ELAPOR2
EIF3K SLC26A8 CUL7 NKX3-2 EGLN3 CLDN4 VWA2 FOXD4L5 LRRC37B NHSL2 PCDH19 UBE2T FAM186B LHX8 PRAP1 EGR1 FAM177A1 GALNT16 SULT2A1 NUS1 TRPA1 HSF1 SORCS2 LIAS STK36
UBE2W SYNE1 TMC6 APCDD1 DBF4B GMFB TFEB GRIK2 LPAR5 CD300LD ZNF106 SPEF1 C12orf71 SPATA3 RMC1 ENOPH1 PER2 KHDRBS3 NCKIPSD AGBL1 CHAT GNAZ SERPINB7 CT83 INCENP
H4C14 THNSL1 DGLUCY DMXL1 HYI MRPL51 NKTR DHRS7C BCL2L10 NCALD KCNH3 ZNF765 FBH1 ENSA PRUNE1 SCO2 KRT28 UGT2B4 LRFN3 GPX3 IRF2BP2 C1orf74 LRRC19 SDF4 CLU
OAS3 F8WD29 C19orf81 CABLES1 INKA2 MCAM ZIC2 CLEC18B NKAPL DDX5 EFCAB13 DEF6 FLG2 TBCEL SYNGR2 SNX16 RBP4 XRCC4 TUBB4A NIF3L1 PSENEN KLHL1 ADCYAP1R1 FAS GLIS2
TERF2 USP12 PRKAB1 ANKEF1 DCDC1 STAC3 HADH UBE4A UBE3B TUBA8 PIGW COL20A1 FNDC9 NDUFA5 TACC3 KIF21B IL18RAP ENDOU TMEM61 CHIC1 TYSND1 TGFBRAP1 LRRC3C IGFLR1 CIRBP
VPS4A SUPT7L ZNF726 DOLK FBXL18 VSIG8 YJU2 PHF13 CNTNAP2 SNCA OR4K17 USP8 TRPV3 OSGIN2 ZNF844 FAM124A GOT2 TRPC7 RANBP1 TMEM62 SLC2A11 PIGC KLHL15 ZNF175 TMEM94
MRPL38 PDP1 TAS2R42 ENOSF1 RNF144A EGR2 FASLG TRAF3IP3 GNRH1 BCL9L GNA14 RAB35 SLC22A3 HSPA4 SOX1 TNFSF11 GRPEL2 TCEAL2 NKIRAS1 GLIS3 HES2 SPINT2 DEFB124 CEBPG UBA7
CAPN2 ADCY2 PDILT HEY1 USP10 NUP58 GJA5 ANXA8 DNALI1 SAMD14 ACYP2 RPL10L MEGF10 SNRPB2 TOPBP1 BRPF1 COG3 EXT2 DBP PACC1 ZNF69 FAM43A CFH HYAL2 UBE2D4
ZDHHC3 LSM5 STYX I3L0H9 ACOT9 C4B PKD1P1 DYNLRB2 ZNF784 RBMXL3 TULP2 ZNF181 NEUROG2 RAB1A XKR4 SLA SZT2 RRAS CA14 ATL3 GMPS PAX8 ATP2A1 LSG1 KIF25
CNNM4 MBD3 GPR156 AGT CDH24 JMJD7 TMEM200C TMT1A OBSL1 SCRIB HDAC9 TXNDC12 IL22RA1 DNAH5 PNISR DOP1A RBM15 FUCA1 MAP3K9 UCHL3 SOS1 FGD3 MLYCD DDTL ISLR2
AGBL2 ZC3H3 STPG3 SNX30 PLN TSPAN14 ADAMTSL2 HSD11B1 FAM50B NAXD CISH MINPP1 RBM26 MED31 SCP2D1-AS1 COL6A2 ZBTB20 ACY1 MORN1 MPST LILRB2 RAPGEF1 LIN28B FOXC1 TAF5
HABP2 ZNF439 DSTN JAM3 DUSP8 F8A1 KLHDC4 LRR1 ADAM22 TMEM52B SPTAN1 BAG6 NEK11 SLC46A3 C17orf75 SAMD10 GPR139 MED21 SCNN1B RANBP9 SPATS2 TGIF1 ADAMTS1 NUP160 SLC9D1
TJAP1 SLC38A10 ELP3 SAXO1 HIKESHI TECPR2 HSD17B7 MYBPC3 RFC5 MELK UCN SMURF2 Q5JPA2 GNRHR DNAAF11 PPP2R3C GSDMB PLEKHH3 GATA4 KRT39 MAPKAPK2 CDKN2C SURF4 PZP IRX5
ANP32D AADAC NANOGNB TMPRSS11D RNF6 FCER2 GRPEL1 MYO1B CHST10 CACNA2D3 TDRD5 CARMIL2 UBE2J2 DDX42 LCN15 BTG4 LPIN3 GALM DNAJC4 HAUS8 MYH7 ZNF442 FUT6 IL10RA TMEM255A
ARHGEF35 ANKRD10 PRPF6 PRR23C AP3M1 RNF44 EXTL2 LRRC8C MSH5 ZC3H4 SMG8 PEPD TIRAP ALPK2 ACP7 KREMEN2 LY96 FH BBS7 PDE4B DNAJC27 TMEM239 TBC1D32 RSL24D1 GATB
IRAK3 SEPTIN3 KCTD12 PGAP4 GAGE12D ATP6V1E1 SAP30L MFAP3 ZSWIM8 Q5VZ43 PLCG2 UGT3A1 MRPL40 ZBTB44 SCIMP UBR7 DDIT4 DLL4 NCS1 TMEM18 DNAH12 EIF4E ADAMTSL5 PDLIM4 TERB2
CLDN8 DCAF6 MYOM1 BTBD9 ANXA6 WFDC11 WDTC1 SH3RF1 ZNF729 CCDC141 MUC2 TESMIN GSTA5 XPR1 KHSRP MCRIP2 MEOX2 PAM PRDM13 PSMA8 ECHDC2 UAP1L1 OLFML2A KCNJ9 NEU2
LMTK1 NAT16 SIDT1 BZW1 CDK5R1 TSPY10 SPC25 MN1 TMED9 COPS2 CCDC28B XKR6 LYL1 ZNF251 SNF8 BAG5 DPCD YO026 KMT5A DNAI3 GALK1 CEP78 PLAG1 UCMA DARS2
RBP5 AAMDC TIMM23B SPDL1 CCDC144NL TSGA10 PROKR2 ANO6 TREML2 YK004 ARMC2 CSDE1 NXF1 METTL21C ZMYM4 PLEKHF2 CTSZ IRF1 PPP1R12C EIF3D OPRK1 RSPO3 HPS5 HNRNPUL2 NOSTRIN
HHLA1 CDKN2B OR4X2 DMC1 SPNS1 WFDC5 SASH1 AMH NIT2 MAPK1IP1L ITPRID1 C5AR2 OR14A2 MARCHF5 CYBB SPA17 EIF2S1 RNF214 SPATA31A3 RGCC CEBPZOS FAHD1 NT5DC1 EXOSC1 F5
UBN2 IBA57 TADA3 SEC24D FLJ20373 FAIM2 APOL5 RBM7 KCNMA1 PHKA2 DMD PLPP7 IPO4 PPID THSD7B MCOLN1 NXPH3 SLC19A3 NMT2 FBXL9P PPCS STRIP2 OTUD3 CLVS2 NPR3
ATP6V1B1 HBA2 SWI5 R3HDM4 ACOT12 RAMAC BACE2 TENM4 DNAL4 IL6ST EEF1D KCNC2 COG4 BABAM1 ZNF321P ERCC6L XRCC2 CKAP5 TCOF1 ROS1 ZNF354C TBL2 QTRT1 ST6GALNAC4 CUX2
TSGA13 ATF7 AC026703 BUD23 TMEM222 DEFB129 FCRL5 ARHGAP24 CAMSAP3 ACLY FERRY3 LYZL1 KCNA5 ACP3 PCNT FAM9B HTR6 SUCLG1 SH2D7 RHOV COQ10B FER SPARCL1 NRG2 FAM90A1
INCA1 KLK8 SMC1B NYNRIN CFAP161 MAGEE2 CSRNP1 RER1 ATP1A1 PDGFRB GLO1 CANT1 SEPTIN8 COPS5 RABGAP1 PREP MRPS25 ANTKMT ZNF554 SFXN4 HBB GPD1L CYP4F11 RAP2C MSTO1
RHEBL1 TBC1D10C RHOG PLEKHA4 IL36R PIK3C2G NUDT21 TSFM SLC25A6 RTL9 ZBTB3 DEFB125 MON1A MAP4K1 SNX11 HMGN3 BHLHE40 MITF BBC3 ITPRIPL2 ASXL3 MCUR1 NRGN CYP4F12 IL17A
CPXM1 DYNC1I1 ASB17 RTBDN GEMIN5 SRMS NUP210L CCM2 CLMP ETHE1 COPS7A GTPBP4 ZG16 GP9 LMO3 CYGB RAI1 ACTR3C CDC42SE2 MCMBP IGDCC3 IL9R NTN1 MAGEA11 TTLL3
CSPP1 CTDSPL PAPLN SCN9A DUSP4 CHKA TNFRSF9 CNTRL NDUFB3 DLGAP3 MAPK8IP1 AMPD2 FBXO36 TRIP10 FAM153A OVGP1 PRPS2 TMEM54 TMIGD1 SH2D1B TACR3 PTPN11 SAP18 TNFAIP1 GPR101
CCP110 GPN1 TIFA CC2D1A ZNF425 ENPP6 VAV3 DMRT1 C1R ELMO1 FGFBP2 CCL4 SIRAL1 ZBTB42 PIGL TPST2 GPR61 MORC4 NRM CASP14 EFCAB12 CDH19 KRT78 RAB3B INAVA
RPL12 RPS19 CC2D2B ZNF791 SLC22A4 ZFP91 MIDN ZNF438 SLC25A39 BMX CALM2 PSIP1 USHBP1 MMP7 TMIGD2 ZNF548 KRTAP24-1 EGLN1 POLE2 ACKR4 SMAD9 ALK FRY CA8 TMCC1
ELMOD1 ALS2 KBTBD6 CFAP46 SPACA7 PARP16 CFAP97 COL19A1 MIGA1 VPS50 SLC7A6 SEC11C GNAL POTEG NUF2 KCNB2 DNAJC12 ARL16 TMPRSS9 ECRG4 GLA DNAJC30 LSM2 DYNC1H1 TBC1D2B
PTDSS2 MYCBPAP MC5R CAND1 P2RX2 MMP9 UBALD1 MAML2 POMGNT1 NMI TPPP3 IFNGR1 EHD2 XTBD1 TNFRSF10B AHCYL2 SLC22A23 SGCZ ELMOD3 ARHGAP35 EEF2K DEFB108B HLA-E CDK5RAP3 MSANTD2
TCF19 RAB11FIP1 QRICH1 IGBP1 UBL4B VASP MT-ND5 SAMD5 RPL38 ZNF683 CLEC11A REM1 ANKRD61 AKAP3 CSTB PSTPIP1 CDK10 VEZF1 PCARE GPATCH2L TTC9 MAS1L HEPACAM2 OLR1 ZNF541
SYTL4 RPAIN SINHCAF INKA1 ZMYND19 TM4SF1 TOLLIP PRR15L B1AKH7 NFXL1 IDH1 BLTP2 TMEM71 METTL27 GASK1A EAF1 NME9 ARHGAP1 RPS6KB1 BMP4 RFK CNOT3 F7 TRPM2 DDX53
GTF2H2 EPYC ACTA1 TMEM89 STC1 TMEM63C UBQLN4 KPNA1 YQ037 PITHD1 TKFC ADNP SSX1 PLA2G2E KCNIP1 ZNF558 PRDM11 ZNF561 RAMP3 SRCIN1 ZNF830 FAM234B ADAMTSL3 RRAGC LTBP4
DRP2 CCNB3 PJVK TIAL1 MRPL33 SCARA3 PTGR1 DHRS11 USP3 IFI16 EVX1 MAP1S PPP1R27 HCFC2 SLIT3 GYPE SAR1B GPD1 PMM1 MAP2K1 SPON2 PRRX1 ACAA1 BBS9 IARS1
MAB21L3 CARD16 PIK3C3 PRPSAP1 GALNT12 RUNX1T1 A4D104 TINF2 LRRC38 PATZ1 SZRD1 KIF4B MLLT6 PEAR1 SHC3 GAGE2B GARNL3 FAR2 LCORL AKR1C4 ATP2B3 DNAH17 YWHAB POM121L7P ELAVL3
KMT5B PHACTR3 ORMDL3 CA13 BTN3A2 SLC36A3 SPATA9 EDDM3B HNRNPLL BDH2 CCDC57 STAB1 GALNTL5 RLF GALNT11 KCNC1 CHEK2 ZC2HC1B ERVFRD-1 CPT1B MIB1 PTPRM CR1 CRIP2 LINC01600
EIF2D GALNT8 H2BW2 PMP2 NFATC1 TMEM14A GPR180 F11 SMU1 TAS2R14 SMPDL3A E2F1 PRPH SAMSN1 ADAM11 SKIC3 CDH12 BMP6 PAN2 UBE2U GOLGA8G PCNP CCZ1 PTEN TANC2
PGAM1 IFNA2 PRSS23 TMEM116 TRIM49C DDX19A LARP6 TEX44 ZBTB21 TMEM92 ATL1 KLHL41 CAMTA2 DCP1B RNPS1 ARLN ARRDC1-AS1 DNAI4 ABLIM3 KCNJ5 WDR38 SLC4A7 SNRNP27 FAM187B RPL37
CYP26C1 RBP2 RIC1 VASN LAMTOR1 IL13 MST1 SERPINE2 NUP35 C19orf67 CDK12 SHISA2 PMEL IZUMO3 MED24 ABHD17A PFKP CD37 RP2 CMA1 SACK1G MGAT3 TMPRSS15 PDE4A C4orf46
ZNF474 VPS35 LINC01553 ZNF324 ECM1 IL18BP ZNF540 TTLL7 GAMT GLRA4 FBXO42 RAB31 KPNA3 TET2 DIP2C AAAS ENPEP MAGEA6 DAB2 ZFP28 ZNF646 LHPP ST8SIA1 FOXS1 IPCEF1
NSMAF POM121L4P ABCE1 DUOX2 ADRA1D PYGL EPHX4 FAM185A TF GNAO1 SIPA1L3 ARK2N ARL1 GGTLC2 MYH4 RGS7BP VPS37A NDUFA11 ADK FAM171A1 SRR REXO1 AMBP SDCCAG8 GPHA2
CNTLN RXYLT1 PRDX4 SRARP PLA2G6 MSH3 PPFIBP2 ZBTB10 GCLC C10orf55 HPS1 MAP2K5 FSCN3 MAP3K7 CATSPERQ ASCC1 EIF3F CDH26 CXCR2 SPARC GAPDHS ZC3H18 DIRAS1 B3GALT6 HACL2
IL34 SCAND1 C6orf58 CHRFAM7A PKD2L2 LYG2 GGPS1 SPATA16 TBC1D9B FBN3 RNF170 RNF213 HYAL3 EEF2 SPATA31J1 PLEKHA1 FYB2 RPL41 SPEM1 MXRA5 SPDYE1 ITGBL1 ULK2 PLS1 OSBPL10
LINC01587 PRSS42P CEP76 SERHL2 KDM5D ZFAND5 HRH1 TTC31 AF131215 NBL1 FAM161B TBC1D16 ACP6 SGK2 POP4 SPMIP10 ACACA MYO5A ETV1 CCNA2 SLC66A1LP CT62 CDC50B PIGG MGLL
TMEM81 ZNF814 SNTG1 IPO13 GLUL DCAF4L1 CEP44 GPR176 TNFRSF1A PES1 DIS3L2 PTGES FBXO8 NANOG C17orf58 ACOT8 NKIRAS2 TMA7 KPNB1 EXOC4 SBDS GCNT7 NIPSNAP3A SEC31B SP2
B3GAT2 ZNF812P BZW2 SLC22A25 PA2G4 ZNF638 FHOD1 WDR77 SESN3 CKS1B RC3H2 TARBP2 ZNF354A NOP16 SLC35D3 TXNDC9 C12orf56 JAG1 A-575C2 DAZAP1 CMSS1 UROC1 NFU1 SERPINB12 NFATC3
MPDU1 HOXA5 AC006455 SCAPER RPS21 EZH2 FLACC1 ZNF8 DPY19L1 EHD4 MOK ZNF823 SNX3 SSC4D PTH1R OR2V1 SYT11 USP20 KPTN PLIN2 TRAPPC6A TFEC KDM2A NEURL4 SNRPA
LYRM1 SRGAP1 FARP1 HOXC5 CARMIL1 CDK5 MAP7D2 ATAD2B NOXO1 RFTN2 DUSP2 MMD FGFR4 OGFOD1 SNX14 PP13004 HLA-C MINAR2 ID1 BAZ2B SAFB DORIP1 UBALD2 BDKRB2 NUP62
SUPV3L1 MFAP1 PHETA2 SCN11A H2AC4 ANKUB1 RFC4 PPL RPS6KA3 VAMP4 LRRC39 CPN1 NELFA SAXO4 ZKSCAN5 ATP2C2 SRPK1 INPP5F NFE2L2 EXOC1 C1orf54 SNX2 FBXL22 PCMTD1 WFIKKN2
SLC25A36 E7ER63 SLF1 NUBP1 MRPS27 FCGR2A PGM2 SMTNL2 SLC18B1 NBPF4 SPG21 ZAP70 TXNRD1 DNPH1 ORC5 ATP13A3 STARD4 SDC3 BOLA3 AFDN FUNDC2 RIT2 SRSF2 SUGT1 HYAL4
F8WER4 LYSMD3 ZNF514 FOCAD SOX6 GJB6 TNFSF9 SCARF1 PRDX5 RBM5 TUT1 DYDC2 SP3 TBCC NCAPG TMEM213 MTNAP1 EDN1 RAB39B OAS2 OR10V1 RGN FBXO24 IL13RA2 TYW1
SHOC2 CENPL NUMBL TTLL6 PTCHD4 PBX1 C5orf63 SPATA18 PALD1 SLC6A3 ACP5 PRR14 ADTRP E7EP86 TNFRSF8 PGS1 FCN1 MOGS DBT DDX55 RIDA GPR15 TRIM67 ORMDL1 CNOT8
MRC1 TESC AACS CHN2 TOR3A SMYD3 OPALIN FHIT TCP11L2 TSHR XPO4 ZDHHC17 ARHGAP26 SDAD1 FGF1 SLC35A4 TRPC3 MMP14 CFAP276 AKAP17A FBN1 TAF4 CEBPB DPM3 TPMT
SCFD1 KRT5 KANSL1L H3-3B RAC3 ZNF292 MYO7A MYH11 TRAPPC12 UNC119B CRY1 CYP26B1 POLE4 MAP10 TMEM47 C17orf78 RBM11 TTK EP400P1 MROH2B JADE3 HOMER1 TDRD15 FCSK CCNA1
ACADL KDM4C SP1 LPAR3 GLIPR1 LYZ ACOT4 FASTKD4 LRRC8D MARVELD3 SAMD12 SGCG FICD TUBG1 AP3B2 CTNS F8 H4C1 MRPL28 E2F4 BHLHA9 E7EN36 THG1L P2RY10 RFX3
SELENBP1 ABCB10 MESP1 ZNF480 NCSTN SDHC PREB RPL17-C18orf32 SEMA4B UBC SPSB4 PLA2G3 CDCA8 FNDC7 NT5C1A COX11 SLC1A1 MT-CO2 GLI2 NPTN NET1 SDE2 MYH7B PAK2 RASSF7
SIRT3 LGALS12 PLEKHM1 ZNF557 CFTR FZD1 H2BC4 RPL23A PATL1 CCDC152 ACTL8 RSAD2 SDK1 GLYAT DDX52 AHR HMGCL PABIR2 EXOSC10 GNG3 PPP1R26 ANXA8L1 LSM7 CSTF1 VTI1A
MZF1 KCNE5 POTEF HS2ST1 CFHR5 TLR8 SPMAP2 ATP6V1G2 SNAP25 CPA3 VSIG4 SLC35F6 SLC2A8 CCDC90B TIGD7 POU2F1 RDH13 EDIL3 DYDC1 MGME1 TENM1 ZFX TSC22D4 DDOST MTARC2
DNAJB11 AQP7 THRAP3 TRIM25 NDUFAF3 HPS4 PRKN TCAP NEURL1B AMZ1 KCNJ13 TP63 ARX PTN H1-10 KLHL7 ZGPAT PHF1 UROD KBTBD2 CNEP1R1 ATP2B2 LRRCC1 MTMR7 FHIP1A
TTLL10 ZNG1E ZNF311 GJA10 TMSB4XP4 FHAD1 ANKRD49 GPS2 IL17RD DYRK2 TCTN1 SECISBP2L LYPD6B MTCL2 EDEM1 CLEC18A RETSAT FNDC5 DEFB131A TBK1 HIGD2B TAS1R3 PNO1 PLXNB1 DDB2
KCNE2 TRIM42 GRXCR1 YIF1B RAB37 ZNF572 ZSCAN20 GTPBP2 EPG5 RILPL1 STRN3 SMARCA1 ASB13 TNFSF18 ECHDC3 ZNF569 DDX11 GUCA1C SLC75A1 RCOR3 XPNPEP3 SMAD3 NPDC1 ERBB2 AL603926
SCRN2 DGAT2 POMZP3 APOH MUC5B CHD9 MARCHF10 IQCF5 CAMK1D RAB4B C8orf76 CLCC1 SLC30A3 FBXL14 RHOF IGF1 PDIA5 NAA60 RALGPS1 CA12 PPIL4 ARGLU1 TROAP ATP13A5 RAD54B
ZNF141 HAGH ADGRL3 FTL ANKRD26 YWHAH AP5Z1 ROPN1B GZF1 APOF KRTDAP GLRB DEAF1 ATP10B GSN SLC41A1 PTPN9 MACIR PALM2AKAP2 WSCD2 UTP23 NOL6 ACSL6 GCNT2 FNDC4
FBXO27 MYH6 NCAPH2 SLC49A3 TULP3 TOMM7 CALB2 ZKSCAN3 RWDD1 TRAM2 ERC2 HOOK2 DEDD2 CD52 AMIGO3 IHO1 AMN LURAP1L MB21D2 TRIM59 MCEMP1 KLHL20 TMEM163 ZNF205 RIMBP3C
OTOP1 NFASC PWP1 JAM2 PROM2 PSMD1 RAB11FIP2 DDX1 RAPGEF5 ZC3H14 TRIM68 ZFY AQP5 STK3 TAGAP ABCB11 DUSP19 CRAT CPXM2 LL0XNC01-19D8 SLCO4A1 EXOSC7 NEIL2 RNASEH2C PNMA8A
PTCD2 FUNDC1 BNIP1 ZNF44 CIMAP1B NSG1 MYMK ARMC7 PARN PNMA3 ECPAS CAD RRN3 PPP1R14D RGS17 AP1S3 RPS6KA2 SLC16A3 RNASEK MARCKS DHX38 SYNJ1 FAM53C PLBD2 FMO1
BTG1 SULT1C2 ARHGAP27 RPL3 FGFR2 CD4 RPP25L CASP9 FOXM1 CHI3L2 KLF4 GRM8 GTF2H5 DYNC1LI2 SLC27A4 MRPS26 USP45 C9IZ59 HIPK1 MCTP1 SAPCD1 GOLGA3 OR52E2 CRYBA2 STC2
EARS2 GDPD3 DNAJC9 JARID2 DAZL RPL35 LRCH4 H0Y6Q5 MORN2 GTF2B EDC4 SMAP2 SERPING1 LINC01599 SSUH2 NNT FAM156A ACAP1 PLEKHS1 BRINP3 SIRT6 ZNF461 ZFPL1 GNB4 PHF21A
CASP10 NEDD4 GPR62 SSB FCAR POLD2 PTP4A2 MICALL1 CCDC180 SMIM11 RHOB ZDHHC14 ELOA C19orf44 MAP3K8 REG4 PAPSS2 ARF6 BOLA1 TMEM170B ADH5 HIF3A GAB4 MARCKSL1 PGAP3
PRKCQ RGS7 WBP2 ICAM3 GYS2 LYAR KRABD5 UGT3A2 TMEM156 CCDC13 ZDHHC5 LYPD1 ACTR3B PSMA3 SUPT5H RPS19BP1 IFT25 SPATA31E1 SMAD4 PNMA6A SUSD6 UMODL1 SLC6A6 FAM3C MAML3
SLC11A1 GRAMD1A TXN2 CREB3L4 CLIP4 DIAPH3 NUDT11 PRSS54 CLEC7A NUDT8 NPY4R SMPD4 DPY19L2 RAD51B MS4A2 CLN8 SLC60A2 RABEP2 HMCN2 MZT2B BCAS2 APOBR SUCLG2 RALYL TMEM51
PKN1 PPP1R1C ZNF692 SAV1 KATNAL2 ARFIP1 YA011 AC006547 UVSSA PSMD8 CDH2 NOTUM DUS1L RXRG CACTIN RFXAP PCDHB10 GUCY2D MSRB1 SLC6A14 LVRN KIDINS220 TUBGCP5 TP73 TRAPPC2L
NDUFAF7 TICRR GPAM VPS53 C20orf173 RIC8A CLPB GADD45G SEC23IP PI16 KCTD18 GPR153 MYL12A VBP1 WTAP CMTM2 LRRC18 POLR3A TSPYL6 HYPK ACE FXYD7 PTGIR ZBTB9 HOXD1
DMRTA1 AGAP3 FLVCR1 FXYD3 FXYD2 GPR84 HOXD8 HLA-B SMG9 PKD1L1 KCNH2 PDCD7 XPO1 SUCLA2 NEK3 LGI3 COPE SNTN RIT1 KCNMB2 KCNJ8 SUMO3 CCDC24 LETMD1 ZDHHC12
CNTNAP3B SLC17A5 NEIL1 AGAP10P LARP1 CHRM5 LPIN2 ITFG2 DALRD3 PRPS1 CEP83 BTBD16 CSNK2A1 PSEN2 ANKRD6 HNF1B PLCD1 TEX35 ZFAND2A TNFRSF11B LEMD1 TUBA1B TM9SF4 KIAA1191 CDKN1C
GSDMD NOL4L ZYX OTOP3 LUC7L3 PTPRN2 IL10RB OPRL1 SRFBP1 NUDT10 IAPP CPOX DEPDC1 TRIM64C RAB5C PCED1B DES SEZ6L2 NPR1 GBP5 SNTB2 PPP3CA WDR43 TEKT4 OR3A2
CCDC81 MRPL58 RNF123 ZNF710 HOXA7 ZP1 CBX6 SRSF9 MAJIN UROS RACK1 VPS39 ZNF14 ZNF239 SLC22A24 ZSCAN22 MAGEA9 LUZP1 GPR174 M1AP OPRD1 B3GNT1 COX5B P2RX7 BPIFB3
CIB1 ALDH3A2 MFAP3L MCM3AP MMP11 CRTAC1 RSRC2 CLDN10 SLC22A1 FBXO34 UQCRB PPIB ARPC5L PKIG OTUD7B NOVA2 AOC2 FAM221A DOP1B HSFX2 FBXO22 SHC4 ABCC10 ZNF669 CERS5
PRAMEF18 ADCY8 DCUN1D3 ANGPTL7 KDELR3 DPPA4 SLC17A9 TEX36 PMPCB CLDN15 UPK3B CORT AKAP4 IPO9 DESI1 HSD3B1 HOXC6 LCLAT1 RPGRIP1 CRTC3 ZNRF2 ATG3 LBH MT1A TUSC1
ARHGAP45 MLEC CDC123 GJD4 SEC23A WASF2 ARK2C KCNV2 TRAF2 ZNF473 THEM6 STS EIF1AD UBAP2L CWC22 KLC4 PPM1K CHRM2 RASL10B PGC TAFAZZIN RAB5A NALF1 DNAJB14 VGLL4
UBAP2 SFI1 FOXK1 TSHZ2 SOS2 YU007 RPS4Y1 JCHAIN ZSCAN23 NUDT16 MKKS WIPF2 HEBP1 COQ8A SPATA20 ARHGEF16 PPP1R13L NT5C3A FBXL19 SIRT5 ZNF174 MYL6 ICA1 H7C4H0 MFSD2A
OSR2 ZNF165 TFAP2A BRIP1 TBC1D22B PCNA SEMA6C TDRKH EID2 NEK5 AKAP8 MRPS16 CDS2 NDRG3 RTN4R NIPA2 EXOC3-AS1 TMPRSS11E CBX4 FAM180B CBY1 TBXT C1orf174 CSNK2B RCOR2
HSD11B1L RBBP8 C1QTNF8 CKAP2 PCYT1A ANKRD33 TRIM55 PCID2 NRTN PRR11 GLB1L GRTP1 KLF15 CD84 HMGN5 KRT20 IFIT3 ZNF544 SUCO FKBP1A PBRM1 DZIP1 STRC SLC47A1 VPS35L
MST1R CFAP61 SPRYD3 ISG15 BBS5 KCNK18 FGFR1 CALHM2 PPP2R5B EHD1 LOC100996485 RAB6C ST20 SLC10A2 POU1F1 IL1RAPL2 MOB2 DNASE1L2 PIBF1 AMOTL1 PCYT1B ATXN7L1 RAP1B CASK STXBP4
ZIC5 STAT4 SENP2 SNAI2 NBPF3 TMED1 RIPOR3 ZNF598 HIPK3 PCDH20 ALG6 ZNF276 ZDHHC20 PPP2R2A PIK3CB SALL4 MRPS5 DNASE1 NFKB1 TAF1B ANKLE1 INPP5D PSMB11 AP5M1 TUBA1A
HNRNPL DISP2 ATRN KCNH7 RPL27A CRIP3 BTBD8 SLIT1 OR1E1 FGFBP3 SLC35E3 B3GNT6 GOLGA6L1 KLHDC3 PTPA RNF182 OR1S1 PEX7 GATM TGFB2 PRR32 ASAP1 TMEM38B CTAGE8 LIPA
ZC3H15 PROZ PDE6D ODR4 GLTPD2 BNIP3 COX4I1 SEMA4F ZIC1 MORN3 FNDC3A SCAMP5 SCYL3 UNK GTPBP10 MAP2K3 ESF1 LRRC15 DTYMK MAN2A2 DZIP1L CUTC UBXN6 ACOXL MTFMT
MCAT RASEF RRP1 TBL3 OR5L1 MSI1 LHX1 KDM4B PRR23E ORC6 ZNF700 ZNF160 KRTAP3-3 ADIRF KRTAP9-6 EIF4EBP3 RSPH6A DCT MFRP APOL6 PRDM7 ZC3H12C FBXO30 HP DACH2
OTOA SPRED2 FUT5 ABTB2 LDB2 HS3ST3B1 IMMP1L CHRM1 SLC5A11 PDCL3 TCIM ATL2 MXD1 APOA5 H3C2 CRIPAK ELMO3 ARHGAP18 SH3PXD2B ATP11C AADACL2 SUSD3 SPIN2B CD59 DNASE2
SCFD2 FAM182B VPS33A PCNX3 SKP2 ANAPC15 GMNN RASAL2 LRRC10 DNAJC25-GNG10 LOC100134091 BCAN TM7SF2 LDHB MAP2K4 CSF2RB ZSCAN5B SDF2 GCLM GAGE12J NFIL3 TOMM20 ITGA6 SERPINF2 NHP2
MTHFSD UQCRH GJA9 ZNF799 ABHD11 VANGL2 WDR55 KLHDC2 CHPF2 GPX7 SLC39A1 FMC1 OXT ERCC3 UTS2B FECH SP140L NFIA ZNF501 CD180 IZUMO1 TNFRSF25 SESN2 PIGS LRP11
NELL2 LOC100506302 GNAI3 BCL2L1 GDPD4 ZSCAN1 SASH3 SH3GLB2 ATOH7 COL23A1 EFCAB8 UBE2V2 DCDC2 TIMP4 USP17L13 EPHB4 POGLUT1 HS3ST2 GGT1 KRT9 TTC17 EN2 RUFY4 SCML1 KRTCAP2
SEL1L2 ADIPOR2 KLK2 UBE2F TRMT61A CGREF1 RAG2 NR1I3 ANKS1A TUBB3 BTN1A1 CCR7 SERF1B NUP214 RABEP1 SF3A3 CBL USH1C PHTF2 TMEM181 OSBPL1A NSFL1C THYN1 PAX4 CD40LG
LRRC14B BAX CFAP141 RGL1 FLRT2 CIBAR1 SMARCA2 SRSF12 RPA3 ANLN THOC5 ZFAND2B GBP2 MCF2L CITED2 LINC01560 COX4I2 ETS1 MYO1H ANKRD50 KXD1 PHACTR2 FNBP1L CDYL GARS1
APRG1 TDRD7 LRRN1 LRIT3 TAF1C CXCL11 ATP2C1 TULP4 CD70 DKFZP667F0711 TNRC18 SMN1 MARK4 ETFDH ZNF182 SAMD8 C12orf60 MEIS2 CLDN3 MYO1G PPP1R1A MLH1 SOD2 COG1 TBC1D3C
RNF130 CCDC28A ERMAP NCDN CLBA1 PCSK6 TACR2 LDLRAP1 CLHC1 ZBTB46 GPRASP3 DZANK1 PIK3CG CDC37 ESPN ASPN NFKB2 TRIM21 CAPN1 OR51E1 POLR1H ZNF142 ABHD6 NDUFB4 POLR3D
RNF19B TLL1 SRPX2 PRPF19 DRC2 PDE7A KLHL10 H2BC9 CLK4 TIMM50 EIPR1 TEX47 ATE1 CARS1 A6NFM0 RAB29 SH3KBP1 RFT1 TENT5B FSTL3 AGXT2 PUS7L MGAT4C RRS1 NOP58
SNX20 SOX15 TMEM40 CPSF6 PIGV SYNPO TRIP13 ACMSD CCDC102B MMAA FRMD4A TACSTD2 ABI2 CCDC185 RCC2 GNPAT LINC02903 TAF7 SLC2A12 KDM7A PLD1 ZNF449 LCK YIF1A TESK1
TRIP4 MCUB C9orf152 RILP SYPL1 SREBF1 DRG2 MCU CEP164 CDKN2A EIF4EBP1 ABCD3 STK16 FUS TPM1 SLFN14 CHLSN RTP4 INTS5 MARK3 CYP46A1 RDH12 SGPP2 TRPM1 GGACT
ADAD1 MED18 DAO ZC4H2 COL3A1 GAS6 PPP1R16A CACNA2D2 CLSTN3 ODAD1 HSH2D FURIN ETFB MKX SLC5A3 IER5 TUBA4A SLC39A10 DLGAP1 BNC1 ZNF787 KY ARG2 ZNF654 OR14I1
SPINK1 DUSP11 ATF4 SPAST MLPH GPR158 SRRT LOC728741 TRAK2 LMCD1 OR51Q1 SERINC1 COBL GMEB1 CUL2 RADX ACTR2 OR2L2 ARHGEF15 CHMP4C NUAK1 IGSF22 MSL1 AHCYL1 IQCB1
IGSF8 TCEA1 NR6A1 CYP2J2 ZMYND10 RGMB WBP1L HSPA1L DGUOK PDGFRA BRWD3 ZFYVE16 SLC51B H3C12 KANSL3 ARID4B TSPAN4 B3GLCT KRT17 REPIN1 PODNL1 GPSM1 ATP12A BACE1 SGSM3
ME2 TBL1X AQP9 CCDC127 KRABD4 RAC1 HMGB3 TFF1 ZNF264 MSR1 PFKFB4 OAZ2 MRPL52 B4DLE8 NPIPA1 NR0B1 PPAN-P2RY11 RNF186 CDCA3 ADCK5 RRAGB CXCR3 ACHE C1GALT1 ZNF433
PDIA6 ETNK2 NARS1 ACE2 STBD1 CCL26 OR4P4 PPDPF ZDHHC15 TGIF2LX AKR1E2 HCFC1 PSMD7 PSG1 AJM1 ABRAXAS2 SLC40A1 CRYBB2 SPTBN2 TMEM17 PPIG HSDL2 GOLPH3L UBE3A TOP2B
DHCR24 KLKB1 BRAP ZNF628 CADPS2 MED25 OR10J1 ERG28 ACTR6 GUK1 TMEM219 GHR CEBPD ZBTB26 MTERF4 MTPAP POU6F2 LRGUK GTF2E2 CGB3 ADAMTSL4 EFHC2 DOLPP1 PPP2R5D MAF1
MFAP2 TBC1D25 MT-ND6 ITIH1 ADD2 ZDHHC18 ICE1 MEOX1 PMEPA1 PANK3 RASL11A INPP5K BAIAP2L2 A4GALT SEC24C ANKRD28 PDE5A PLIN4 ZBTB11 SLC12A3 LPIN1 MTCP1 Q9P184 FOXD4L4 HPF1
AFG1L MTRF1L NBPF11 TWF1 PHOX2A RFXANK SEMA3A ATF2 H3-4 MYDGF CHODL ENGASE SLC16A4 RGPD6 VCL CXXC5 TATDN2 EED PPFIA2 NBPF6 KPNA2 GHRL PABPC3 TBX3 LINC02868
EPB41L4B MAG GABRB2 UPF3A TRIM56 UNC5D PSME3IP1 PLCXD1 OR4N2 SLC16A5 GPR31 CES5A FBXO41 KLK10 MYL12B C1QL3 CCDC47 TMEM9B WDR93 SCML2 ABCG5 SPHK2 TADA2A MMACHC MS4A4E
RBMY1F RPP38 ZNF550 C11orf96 CFHR3 ZNF641 TNIP1 KYAT3 SNTA1 DNAI7 TRIM26 FN3K PDE9A FRRS1 CCDC92 HTRA1 ORM2 CCNB1 NFYC DIP2C-AS1 HAUS7 CEP41 ELOVL4 TRANK1 COX15
KLHL28 EDC3 RIOK3 IKZF2 CT47A3 GABPB1 DPH5 COLQ SAE1 MICAL2 C3orf70 MAGEH1 GPX4 IKBKB GARRE1 TET1 MNAT1 CGRRF1 CCDC59 ZNF513 ADO FAAP20 CHGB MEAK7 ATP1A2
ECE1 CNGA2 MUSTN1 RUSC1 ABCB9 LYRM9 ZNF697 AP4M1 OSBPL2 ZC2HC1C INO80C PRAC1 RGMA RFPL3 HSD17B4 MRPS18A C3orf18 BOC MAP2K2 H2BC14 CRACDL SPINDOC MND1 MTG1 CIB4
ELSPBP1 GART GFPT2 MED22 MIA2 TCP10L2 TSPOAP1 ZNF586 RGS3 AGA PI4KA ACTL9 DYRK3 PRKAR1B KDM2B C1QTNF7 S100A11 UBE2S CD244 KRT80 CDK15 SLC5A1 RHBDD1 MAN2B1 PPP1R10
SCGN GNG11 ZFPM1 ZMAT2 ZNF584 ZNF580 NPTX2 NOSIP NLRC4 ERICH2 DPP10 TAT SLC5A2 PCDHAC2 AGPAT5 ECSIT SLC16A10 USP48 TMED6 ARHGAP31 PSMD10 BTBD2 CITED4 WDR6 HAUS2
PCDHB8 ARF4 LYPD5 HNF4G GCM2 PTP4A3 CASKIN1 NSG2 ZNF414 MRTFA GSX2 KCNQ1 MAP3K7CL ZNF397 CA9 WFDC3 VPS13C PCSK4 TEKT3 COA6 PTRH1 ALDH1A2 CLTC SHARPIN GDE1
KDM6A LRIT1 ITGA5 TARDBP WDR45B ZSCAN12 ACIN1 GPR78 KCNJ4 H3C11 AMDHD1 TBXAS1 ZIM3 HLA-G KRT31 CHCHD7 TENM2 CPSF2 RNASEH2B FARP2 SLC16A2 SSX4 BTN2A1 TBC1D24 NAP1L6P

Gene set: Testis
